# positive regulation of lymphocyte differentiation

Organism: Gallus gallus
Source: Gene Ontology annotations
Aspect: biological process
Evidence codes: IEA electronic annotation

Any process that activates or increases the frequency, rate or extent of lymphocyte differentiation.

Genes annotated directly (2):
- PRKDC (protein kinase, DNA-activated, catalytic polypeptide): involved in, IEA
- NCKAP1L (NCK associated protein 1 like): involved in, IEA

Further genes annotated to more specific terms (31):
GATA3 NFKBIZ OPA1 ATP11C INPP5D RUNX3 BCL6 A0A8V0XY91 EP300 SOX12 PCK1 A0A8V0YNK0 PIK3R6 GAS6 DUSP10 ANXA1 AMBRA1 PRKCZ PCASP1 ZBTB7B SHH PCID2 RARA IHH RASGRP1
GLI3 PPP1R36 ZMIZ1 BRD2 RHOH RAG1

Identifier: GO:0045621
Synonyms: up regulation of lymphocyte differentiation; up-regulation of lymphocyte differentiation; upregulation of lymphocyte differentiation
Parent terms: is a regulation of lymphocyte differentiation; is a positive regulation of lymphocyte activation; is a positive regulation of leukocyte differentiation
Regulates: positively regulates lymphocyte differentiation
Child terms with annotated genes: positive regulation of natural killer cell differentiation (3); positive regulation of B cell differentiation (4); positive regulation of T cell differentiation (28)
